Organism: Danio rerio
Source: ZFIN single-gene phenotypes, by affected structure or process
Aspect: zebrafish anatomy

Genes whose perturbation gives this phenotype (4):
- apc (APC regulator of WNT signaling pathway): (agenesis) apc<hu745/hu745> ZDB-PUB-141024-3
- sp7 (Sp7 transcription factor): (disoriented) sp7<hu2790/hu2790>; zf259Tg ZDB-PUB-180208-3
- ssuh2rs1 (ssu-2 homolog, related sequence 1): (absent) AB + MO1-ssuh2rs1 ZDB-PUB-160930-9; (decreased amount) AB + MO2-ssuh2rs1 ZDB-PUB-160930-9; (spatial pattern) AB + MO1-ssuh2rs1 ZDB-PUB-160930-9; 3 more
- vps4b (vacuolar protein sorting 4 homolog B): (absent) AB + MO2-vps4b ZDB-PUB-160602-12; (decreased amount) AB + MO2-vps4b ZDB-PUB-160602-12; (spatial pattern) AB + MO2-vps4b ZDB-PUB-160602-12; 3 more

Phenotype: tooth placode
Placode that develops into a tooth. The placode is a thickening of the pharyngeal epithelium.
Identifier: ZFA:0001153
Synonyms: dental primordium; tooth germ
Parent terms: is a anatomical entity; is a portion of tissue; part of pharyngeal epithelium
